GO term: microtubule plus-end binding
Species: Mus musculus
Database: Gene Ontology annotations
Description: Binding to the plus end of a microtubule.
Identifier: GO:0051010
Parent terms: is a microtubule binding
Aspect: molecular function
Evidence codes: IBA biological aspect of ancestor; IDA direct assay; IEA electronic annotation; IPI physical interaction; ISO sequence orthology; ISS sequence or structural similarity

Genes annotated directly (15):
- Apc (APC, WNT signaling pathway regulator): enables, IDA PMID:18716223; ISS; ISO
- Ckap5 (cytoskeleton associated protein 5): enables, IEA
- Clasp1 (CLIP associating protein 1): enables, ISO
- Clip1 (CAP-GLY domain containing linker protein 1): enables, IDA PMID:16148041; IDA (occurs in fibroblast) PMID:16247022; IBA; ISO; 1 more
- Clip2 (CAP-GLY domain containing linker protein 2): enables, IDA PMID:16148041; IBA; ISO; IEA
- Clip3 (CAP-GLY domain containing linker protein 3): enables, IBA
- Clip4 (CAP-GLY domain containing linker protein family, member 4): enables, IBA
- Kif18a (kinesin family member 18A): enables, ISS; IEA; ISO
- Knstrn (kinetochore-localized astrin/SPAG5 binding): enables, IEA; ISO
- Mapre1 (microtubule-associated protein, RP/EB family, member 1): enables, IDA PMID:16148041; IDA (occurs in fibroblast) PMID:16247022; IDA (occurs in melanocyte) PMID:16247022; ISS; 3 more
- Mapre2 (microtubule-associated protein, RP/EB family, member 2): enables, IDA PMID:16148041; IBA
- Mapre3 (microtubule-associated protein, RP/EB family, member 3): enables, IDA PMID:16148041; IBA
- Mlph (melanophilin): enables, IPI with Myo5a (has input Myo5a) PMID:16137617; IDA (occurs in fibroblast) PMID:16247022; IDA (occurs in melanocyte) PMID:16247022
- Numa1 (nuclear mitotic apparatus protein 1): enables, ISS; IEA; ISO
- Tbcb (tubulin folding cofactor B): enables, IBA

Genes annotated directly: enables, ISS; ISO (4):
- Clasp2 (CLIP associating protein 2)
- Kif2c (kinesin family member 2C)
- Stim1 (stromal interaction molecule 1)
- Dst (dystonin)
